Structure: adult muscle cell
Species: Drosophila melanogaster
Database: Alliance of Genome Resources curated wild-type expression
Description: Any muscle cell of the adult.
Identifier: FBbt:00058230
Parent terms: is a muscle cell; part of adult muscle system
Child terms with annotated genes: adult somatic muscle cell (116); adult visceral muscle cell (34)

Genes expressed here (1):
- Mef2 (Myocyte enhancer factor 2): (adult stage, in situ reporter) PMID:30714901

Further genes annotated to more specific terms (138):
rk, Rbfox1, Lectin-galC1, vn, GluRIIE, Lnk, cact, sns, neur, mys, GstS1, ste24a, Wnt4, Mhc, lbe, Dgk, Vha16-1, TkR86C, Coq2, Obsc, Atpalpha, if, Zasp67, Akt, Pglym78,
htl, Cf2, Ilk, wg, CG13917, Pak, PGRP-LB, fliI, Strn-Mlck, Rbf, Fkbp12, tup, whd, tn, RhoGAP68F, mbl, kirre, sals, nrm, Hsp60C, Fas2, ap, sing, Klp68D, VAChT,
DAAM, Cbp53E, Nep4, Nhe1, zormin, Sh, superdeath, tmod, lectin-37Da, how, Mhcl, betaTub60D, Cyfip, nerfin-1, ewg, Syt12, Hipk, Csp, dsx, Gpdh1, RyR, cpb, ebd1, sls, eve,
Pgk, CG44247, blow, babo, Bx, La, wupA, Itpr, fln, GluRIIA, salm, up, Cyt-b5-r, qm, Oamb, Oct-TyrR, TpnC41C, dia, Ilp3, sd, TBPH, unc-45, fz2, Tig, bru1,
LamC, Gapdh1, MnM, mbc, bib, Tm1, chif, bt, Vha68-1, lectin-37Db, dlg1, SCAR, Scp1, TpnC4, SERCA, sbb, Syt1, Mlc1, Act79B, Opa1, Ald1, Zasp52, b, fru, nrv1,
nonA, Zasp66, tey, Octbeta2R, Actn, Gdap1, CG4239, mib2, Act88F, Tpi, hry, vg, cher
